Organism: Homo sapiens
Source: Harmonizome dataset HPO Gene-Disease Associations
Set type: phenotype
Association: gene-phenotype associations by mapping disease genes to disease phenotypes
Measurement: association by data aggregation

Genes (72):
- EYA1 (EYA transcriptional coactivator and phosphatase 1)
- SEC23A (SEC23 homolog A, COPII component)
- KMT2D (lysine methyltransferase 2D)
- GHR (growth hormone receptor)
- RECQL4 (RecQ like helicase 4)
- TRPS1 (transcriptional repressor GATA binding 1)
- PITX2 (paired like homeodomain 2)
- PIGL (phosphatidylinositol glycan anchor biosynthesis class L)
- PIK3R1 (phosphoinositide-3-kinase regulatory subunit 1)
- KDM6A (lysine demethylase 6A)
- CDH3 (cadherin 3)
- PCNT (pericentrin)
- AMELX (amelogenin X-linked)
- PIGA (phosphatidylinositol glycan anchor biosynthesis class A)
- CLIP2 (CAP-Gly domain containing linker protein 2)
- FOXC1 (forkhead box C1)
- GJA1 (gap junction protein alpha 1)
- FAM20C (FAM20C golgi associated secretory pathway kinase)
- EDA (ectodysplasin A)
- LTBP3 (latent transforming growth factor beta binding protein 3)
- LIMK1 (LIM domain kinase 1)
- TGFA (transforming growth factor alpha)
- IRF6 (interferon regulatory factor 6)
- RFC2 (replication factor C subunit 2)
- DLX3 (distal-less homeobox 3)
- IFT122 (intraflagellar transport 122)
- EDA2R (ectodysplasin A2 receptor)
- GTF2IRD1 (GTF2I repeat domain containing 1)
- FGF10 (fibroblast growth factor 10)
- MCOLN1 (mucolipin TRP cation channel 1)
- UBE3B (ubiquitin protein ligase E3B)
- IDUA (alpha-L-iduronidase)
- PAX9 (paired box 9)
- TNXB (tenascin XB)
- BAZ1B (bromodomain adjacent to zinc finger domain 1B)
- ORC1 (origin recognition complex subunit 1)
- SMARCAL1 (SNF2 related chromatin remodeling annealing helicase 1)
- FGFR2 (fibroblast growth factor receptor 2)
- CHSY1 (chondroitin sulfate synthase 1)
- WDR19 (WD repeat domain 19)
- NOP10 (NOP10 ribonucleoprotein)
- B3GAT3 (beta-1,3-glucuronyltransferase 3)
- ADGRV1 (adhesion G protein-coupled receptor V1)
- TFAP2A (transcription factor AP-2 alpha)
- COL3A1 (collagen type III alpha 1 chain)
- MSX1 (msh homeobox 1)
- TBL2 (transducin beta like 2)
- EDARADD (EDAR associated via death domain)
- IFT43 (intraflagellar transport 43)
- GTF2I (general transcription factor IIi)
- TMCO1 (transmembrane and coiled-coil domains 1)
- EVC2 (EvC ciliary complex subunit 2)
- WHRN (whirlin)
- TP63 (tumor protein p63)
- RBBP8 (RB binding protein 8, endonuclease)
- WNT10A (Wnt family member 10A)
- PDZD7 (PDZ domain containing 7)
- MYO7A (myosin VIIA)
- UBR1 (ubiquitin protein ligase E3 component n-recognin 1)
- FGFR1 (fibroblast growth factor receptor 1)
- ELN (elastin)
- EDAR (ectodysplasin A receptor)
- SMOC2 (SPARC related modular calcium binding 2)
- NECTIN1 (nectin cell adhesion molecule 1)
- WDR35 (WD repeat domain 35)
- CHST3 (carbohydrate sulfotransferase 3)
- AXIN2 (axin 2)
- EVC (EvC ciliary complex subunit 1)
- USH2A (usherin)
- SBDS (SBDS ribosome maturation factor)
- FGF3 (fibroblast growth factor 3)
- FGFR3 (fibroblast growth factor receptor 3)

Gene set: microdontia
Decreased size of the teeth, which can be defined as a mesiodistal tooth diameter (width) more than 2 SD below mean. Alternatively, an apparently decreased maximum width of tooth. (Human Phenotype Ontology, HP_0000691)
Link: http://compbio.charite.de/hpoweb/showterm?id=HP:0000691
